FOSL1_C2C12_mm9_1
Mus musculus (genes given as human orthologs), Harmonizome dataset ENCODE Transcription Factor Binding Site Profiles

Set type: transcription factor binding site profile
Association: gene-transcription factor binding site profile associations by binding of transcription factor near transcription start site of gene in cell line
Measurement: transcription factor DNA-binding by ChIP-seq

Genes (225):
FMNL3, VDR, GARIN1B, CFLAR, PIK3IP1, CORO6, CLCF1, ARHGEF10L, FBLIM1, ATAD2, BLOC1S1, H2BC7, HRCT1, RANGAP1, CLK2, METTL21A, H4C16, SLC25A37, KCNN4, DAPK3, ADAMTSL4, NT5DC3, SH2D1B, ASB5, CLK4,
MAP3K2, TSPO, PRSS22, TFIP11, GSTO1, SPAG9, RIPK4, F2R, SLC9A5, PRPF39, FRAT2, GUCY2GP, HABP2, ASAP1, COA3, GPR149, SERPINB8, SLC36A2, ENAH, DIPK1A, COL1A2, OMD, CD63, UBE2F, RBM25,
EVI2A, DENND1B, AP2A2, TMEM160, NEAT1, ZNF180, TET3, ITGB7, GTSF1, MIR129-1, DEMA1, LOC100507656, STK40, LAMC1, TUBA1C, ESD, TLR4, CBX2, BACH1, FANCG, ATP6V0E2, BLNK, OTOS, LMNA, NGF,
LGALS3, DNM3OS, ZNF316, FAM13B, CLTC, ITGB2, GJB4, DAGLA, MKS1, WDR36, EIF4E, MTMR11, LGR5, TRIB1, KIF13B, UBA3, CALCOCO1, NME1, UPP1, CTTNBP2NL, MUSTN1, MFN2, H2BC8, SERTAD4, SPRR1A,
MICALL1, LGALS1, MPP4, ANKMY1, MIR486-1, SQLE, ANKRD55, SLC35E4, IL1R1, KRTAP1-5, BLTP2, KANSL2, SH3BP4, PVR, TBCE, IFI16, OLR1, TUBA1B, WSB1, SMIM3, TTC39A, GRAMD4, IFI44L, CCN4, ARF1,
CREB5, RTN4, TUBB3, MYLK, MFSD11, SEH1L, ABCA12, CRK, TNFRSF12A, KRT13, FHOD1, CD151, USP43, ABCB8, SPINK13, LGALS2, GPR35, EMP1, PPP1R15B, LDB3, KRT19, NR1D1, RUNX1, MRGPRE, ZFP91,
A4GALT, ECD, PLA2G2E, KRT86, TNFAIP3, AOX1, S100A10, REEP5, KLK9, EMP3, TMEM11, SRSF2, ENTHD1, DBT, SPIRE2, GLT8D2, CIC, ANKRD1, PRLR, CELA1, CNTD1, LIMS1, FAM107B, SPECC1, PLEK2,
ZFHX3, GTF2A1, TMEM200A, TXLNB, H2AC4, SCX, TMPRSS11F, PLIN2, KRT8, KRTAP1-4, MAST2, DMPK, ARHGAP17, EVI2B, SLC26A2, RMC1, ERLIN2, MIR30A, SNORA2B, TMCC3, CIRBP, SNORA33, MIR139, ITPRIP, ANGPT1,
ACSL1, CTNNAL1, ZNF516, RFTN2, SACS, ELF4, TPM2, IFRD1, P2RX6, KRT80, SLC7A1, TSPAN5, MAP2K3, H2AC8, LPXN, IGFBP6, FADS3, ATXN1, SLC25A24, BAALC, FTL, NDRG1, BBS12, ATG9B, TRAF3IP2
